# PMC8642543-41467 2021 27153 MOESM9 ESM.xlsx-ROS-Unnamed 5 ROS1

Organism: Homo sapiens
Source: Enrichr library Rummagene kinases
Set type: gene sets mined from supplementary tables of open-access papers
Resource: https://rummagene.com/

Genes (188):
MCU, YARS2, GRHPR, IARS2, HSPB1, SLC25A3, DLAT, SHMT2, CPT1B, MRPL18, ACAT1, MRPS27, MECR, MDH2, RAB11B, UQCRC2, UQCRB, MACROD1, VDAC3, ATP5MJ, TXN2, APOO, SCCPDH, ACAD9, IDH3A,
UQCRFS1P1, FASTKD4, HADHA, NDUFS6, ATP5F1B, RPS3, LACTB, SUCLG1, TACO1, PARK7, ATPAF1, NAXE, ALDH4A1, NDUFC2, TUFM, DECR1, SLC25A4, HSPD1, COQ3, GATD3, MRPS22, COA3, FECH, ACSL1, HMGCL,
HSPE1, PTCD3, CHCHD3, TIMM44, VDAC1, GPD2, TST, SAR1B, FAHD1, MRPS5, HINT2, MGST3, HNRNPK, DCXR, NDUFA13, IDH3B, SDHB, NDUFB7, IVD, ALDH2, NDUFC2-KCTD14, GFM1, MTIF2, NDUFAF3, CYB5R3,
HARS2, ACAA2, NDUFA10, ETFB, IDH3G, COQ7, NDUFS4, SLC25A5, COMTD1, ABHD11, GSTK1, NIPSNAP2, ALDH9A1, GPX1, ATP5F1A, COQ8A, FH, ACOT9, GRPEL1, DLD, MTX1, ACSF2, COQ9, ACSL3, FHL1,
OMA1, UQCRC1, NNT, COX19, CISD1, MLYCD, TSFM, TMEM11, TRAP1, CLPP, NDUFB11, L2HGDH, HAGH, PLIN5, ATAD1, NUBPL, GCDH, HSD17B8, APOOL, MT-CO3, BCS1L, NDUFB5, HCCS, MTFP1, CYCS,
CANX, MTX2, CKMT2, ALDH7A1, HADH, UQCR10, IMMT, HSPA9, SDHA, ABCB7, TIMCC, TOMM70, ETFA, PARP1, ADHFE1, CS, FAHD2A, ACO2, MCEE, ALDH1B1, OXSM, MRPL4, FUNDC2, IDH2, LDHD,
NDUFA2, DHODH, ATP5PF, CYB5B, TIMMDC1, PDK2, NDUFB4, ETFDH, PGK1, NDUFS2, PRDX5, FAHD2B, PMPCA, HSD17B10, SLC25A12, GPX4, SPRYD4, ALDH3A2, ME2, ECHS1, LAP3, UQCRFS1, ECSIT, COQ5, HIBCH,
ATP5PD, HDHD5, SOD2, MAOB, AGMAT, SUCLG2, NLRX1, AK3, MT-ND5, NFU1, ATP5PO, PPIF, SUCLA2

Study: PMC8642543
